thin retina ganglion layer
Mus musculus, Mouse Genome Informatics, Mammalian Phenotype annotations of single-gene genotypes

reduced thickness of the innermost nuclear layer of the retina, which contains neurons that project axons through the optic nerve to the brain

Identifier: MP:0008507
Synonyms: thin retinal ganglion layer
Parent terms: is a abnormal retina ganglion layer morphology

Genes whose perturbation gives this phenotype (15):
- Pou4f2 (POU domain, class 4, transcription factor 2): Pou4f2<tm3Whk>/Pou4f2<tm3Whk> PMID:11807038; Pou4f2<tm1Nat>/Pou4f2<tm1Nat> PMID:8632990
- Optn (optineurin): Optn<em1Hyua>/Optn<em1Hyua> PMID:33723228
- Rpl24 (ribosomal protein L24): Rpl24<Bst>/Rpl24<+> PMID:9331275
- Fst (follistatin): Fst<tm1Zuk>/Fst<tm1Zuk> PMID:15976303
- Rbp4 (retinol binding protein 4, plasma): Rbp4<tm2Zhel>/Rbp4<tm2Zhel> PMID:26974396
- Pax2 (paired box 2): Pax2<1Neu>/Pax2<+> PMID:8943028
- Opa3 (optic atrophy 3): Opa3<m1Votr>/Opa3<m1Votr> PMID:18222992
- Hr (Hr, lysine demethylase and nuclear receptor corepressor): Hr<rh>/Hr<rh> PMID:10536052
- Elp1 (elongator complex protein 1): Elp1<tm1.2Id>/Elp1<tm1.2Id> PMID:22922231
- Mettl23 (methyltransferase like 23): Mettl23<em1Tiwata>/Mettl23<+> PMID:36099048; Mettl23<em1Tiwata>/Mettl23<em1Tiwata> PMID:36099048; Mettl23<em2Tiwata>/Mettl23<+> PMID:36099048; 1 more
- Barhl2 (BarH like homeobox 2): Barhl2<tm1Gan>/Barhl2<tm1Gan> PMID:19339595
- Bmp4 (bone morphogenetic protein 4): Bmp4<tm1Blh>/Bmp4<+> PMID:11722794
- Pde6b (phosphodiesterase 6B, cGMP, rod receptor, beta polypeptide): Pde6b<rd1>/Pde6b<rd1> PMID:33539865
- Lama1 (laminin, alpha 1): Lama1<nmf223>/Lama1<nmf223> PMID:20048158
- Ccnd1 (cyclin D1): Ccnd1<tm1Dsn>/Ccnd1<tm1Dsn> PMID:7557388
